postcentral gyrus, right, bank of the posterior central sulcus
Homo sapiens, Harmonizome dataset Allen Brain Atlas Adult Human Brain Tissue Gene Expression Profiles

Set type: tissue
Association: gene-tissue associations by differential expression of gene across tissues
Measurement: gene expression by microarray

High expression (143):
- LMX1A (LIM homeobox transcription factor 1 alpha)
- MGAT3 (beta-1,4-mannosyl-glycoprotein 4-beta-N-acetylglucosaminyltransferase)
- ING1 (inhibitor of growth family member 1)
- SIDT2 (SID1 transmembrane family member 2)
- CDRT15P3 (CDRT15 pseudogene 3)
- H1-6 (H1.6 linker histone, cluster member)
- TRAF3 (TNF receptor associated factor 3)
- ATG16L2 (autophagy related 16 like 2)
- LOC494141
- TRIB2 (tribbles pseudokinase 2)
- LINC00324 (long independently transcribed non-coding RNA 324)
- NUDT15 (nudix hydrolase 15)
- LOC100129831
- TINAG (tubulointerstitial nephritis antigen)
- RGP1 (RGP1 partner of RAB6A GEF complex)
- RGR (retinal G protein coupled receptor)
- CHRNG (cholinergic receptor nicotinic gamma subunit)
- ENSAP3 (endosulfine alpha pseudogene 3)
- EML6 (EMAP like 6)
- FRG1BP (FSHD region gene 1 family member B, pseudogene)
- LMOD3 (leiomodin 3)
- RB1CC1 (RB1 inducible coiled-coil 1)
- CNN1 (calponin 1)
- CDK11B (cyclin dependent kinase 11B)
- MFN2 (mitofusin 2)
- HSFX1 (heat shock transcription factor family, X-linked 1)
- TFAP2C (transcription factor AP-2 gamma)
- CAMTA2 (calmodulin binding transcription activator 2)
- RAPGEF2 (Rap guanine nucleotide exchange factor 2)
- PRKY (protein kinase Y-linked (pseudogene))
- RELB (RELB proto-oncogene, NF-kB subunit)
- MPHOSPH8 (M-phase phosphoprotein 8)
- GPR20 (G protein-coupled receptor 20)
- R3HDM2 (R3H domain containing 2)
- TRMT2B (tRNA methyltransferase 2B)
- VIL1 (villin 1)
- CBX7 (chromobox 7)
- SYMPK (symplekin scaffold protein)
- RGL1 (ral guanine nucleotide dissociation stimulator like 1)
- MUM1
- TRERF1 (transcriptional regulating factor 1)
- RPAP1 (RNA polymerase II associated protein 1)
- DZIP1 (DAZ interacting zinc finger protein 1)
- METTL2B (methyltransferase 2B, tRNA N3-cytidine)
- TCHP (trichoplein keratin filament binding)
- PDIA6 (protein disulfide isomerase family A member 6)
- NOS2 (nitric oxide synthase 2)
- OBP2B (odorant binding protein 2B)
- C3orf52 (chromosome 3 open reading frame 52)
- HS6ST1 (heparan sulfate 6-O-sulfotransferase 1)
- BORCS8-MEF2B (BORCS8-MEF2B readthrough)
- OR2V2 (olfactory receptor family 2 subfamily V member 2)
- GNB1 (G protein subunit beta 1)
- LOC645181
- YAF2 (YY1 associated factor 2)
- OVOL3 (ovo like zinc finger 3)
- PRM1 (protamine 1)
- FLJ21408
- KBTBD11 (kelch repeat and BTB domain containing 11)
- CCDC7 (coiled-coil domain containing 7)
- NFAT5 (nuclear factor of activated T cells 5)
- TNFAIP1 (TNF alpha induced protein 1)
- DBT (dihydrolipoamide branched chain transacylase E2)
- SIRPG (signal regulatory protein gamma)
- ETV4 (ETS variant transcription factor 4)
- SEPTIN7P2 (septin 7 pseudogene 2)
- CRCP (CGRP receptor component)
- STK16 (serine/threonine kinase 16)
- CMAHP (cytidine monophospho-N-acetylneuraminic acid hydroxylase, pseudogene)
- ATXN7L3 (ataxin 7 like 3)
- TARS2 (threonyl-tRNA synthetase 2, mitochondrial)
- PPP1R26 (protein phosphatase 1 regulatory subunit 26)
- KRABD3 (KRAB domain containing 3)
- CACNG8 (calcium voltage-gated channel auxiliary subunit gamma 8)
- FTCD (formimidoyltransferase cyclodeaminase)
- SCN10A (sodium voltage-gated channel alpha subunit 10)
- OR1N2 (olfactory receptor family 1 subfamily N member 2)
- OR6V1 (olfactory receptor family 6 subfamily V member 1)
- PP12613 (uncharacterized LOC100192379)
- PITPNB (phosphatidylinositol transfer protein beta)
- DGCR2 (DiGeorge syndrome critical region gene 2)
- MNT (MAX network transcriptional repressor)
- RCVRN (recoverin)
- ZBTB21 (zinc finger and BTB domain containing 21)
- RAB6B (RAB6B, member RAS oncogene family)
- TOMM40L (translocase of outer mitochondrial membrane 40 like)
- DNAJB14 (DnaJ heat shock protein family (Hsp40) member B14)
- TSGA13 (testis specific 13)
- DQX1 (DEAQ-box RNA dependent ATPase 1)
- GLUL (glutamate-ammonia ligase)
- MIR600HG (MIR600 host gene)
- ATP5MC2 (ATP synthase membrane subunit c locus 2)
- COPS7B (COP9 signalosome subunit 7B)
- IMPA2 (inositol monophosphatase 2)
- LOC100294362
- CXCL14 (C-X-C motif chemokine ligand 14)
- ETV5 (ETS variant transcription factor 5)
- GOLGA2P3Y (GOLGA2 pseudogene 3 Y-linked)
- ZMIZ2 (zinc finger MIZ-type containing 2)
- LOC441601
- SOST (sclerostin)
- AGGF1 (angiogenic factor with G-patch and FHA domains 1)
- GAS2L3 (growth arrest specific 2 like 3)
- MYO5BP2 (myosin VB pseudogene 2)
- ARHGEF7 (Rho guanine nucleotide exchange factor 7)
- EPS15 (epidermal growth factor receptor pathway substrate 15)
- RFPL3 (ret finger protein like 3)
- TACC1 (transforming acidic coiled-coil containing protein 1)
- FLJ45079
- A4GALT (alpha 1,4-galactosyltransferase (P1PK blood group))
- PPP2R2C (protein phosphatase 2 regulatory subunit Bgamma)
- SUPT7L (SPT7 like, STAGA complex subunit gamma)
- OR10G3 (olfactory receptor family 10 subfamily G member 3)
- PRDM15 (PR/SET domain 15)
- EXOC8 (exocyst complex component 8)
- GAPVD1 (GTPase activating protein and VPS9 domains 1)
- ZMYND8 (zinc finger MYND-type containing 8)
- LOC729141 (arkadia (RNF111) N-terminal like PKA signaling regulator 2N pseudogene)
- WDR46 (WD repeat domain 46)
- EFNA5 (ephrin A5)
- ANKRD11 (ankyrin repeat domain 11)
- SNRPGP15 (small nuclear ribonucleoprotein polypeptide G pseudogene 15)
- DUSP5P1 (dual specificity phosphatase 5 pseudogene 1)
- CFAP263 (cilia and flagella associated protein 263)
- HSD17B6 (hydroxysteroid 17-beta dehydrogenase 6)
- DACT3 (dishevelled binding antagonist of beta catenin 3)
- SEPTIN8 (septin 8)
- RAP2A (RAP2A, member of RAS oncogene family)
- MAGI3 (membrane associated guanylate kinase, WW and PDZ domain containing 3)
- RIMS4 (regulating synaptic membrane exocytosis 4)
- LRRC14 (leucine rich repeat containing 14)
- SLC6A8 (solute carrier family 6 member 8)
- STOX2 (storkhead box 2)
- DMRT3 (doublesex and mab-3 related transcription factor 3)
- SFXN5 (sideroflexin 5)
- UCA1 (urothelial cancer associated 1)
- DIO2 (iodothyronine deiodinase 2)
- ARMCX3 (armadillo repeat containing X-linked 3)
- SOX6 (SRY-box transcription factor 6)
- PHF21B (PHD finger protein 21B)
- SLC35E1 (solute carrier family 35 member E1)
- ATXN7L3B (ataxin 7 like 3B)
- STRBP (spermatid perinuclear RNA binding protein)

Low expression (613):
PLEKHA8P1, LOC728175, ORM2, COMMD1, AOAH, PODN, VMO1, MCM9, GAB3, STYXL2, PTPN6, LINC00029, CYSLTR2, TGIF2LY, COG7, LOC100130700, RNF139, ACTL10, LOC100130285, LOC729839, ACP7, CELA2B, NXPH4, NSUN4, PEX12,
CCL19, TSPAN32, MAGEB16, GPRIN3, CCL2, OR6C2, ROPN1B, NLRC4, RPL13AP17, DNA2, OPN1SW, TMEM102, FHL5, COL3A1, IGSF6, APOLD1, KRT18P55, DAZAP2, DHX29, FAAP24, UGT3A1, SOCS1, CPVL, ZAR1, FSD2,
FIRRE, CPLANE2, PRSS30P, OR14A16, POLE2, OCLM, HLA-DQA2, CECR2, ASMT, CXCR5, ATL3, CPB1, HOXD3, MAGEA10, GPX2, MTA2, HCRTR2, BNIPL, MIA, TBC1D2B, OGN, MYD88, CENPM, GDPD4, NATD1,
HCG22, CDC45, NAA25, TCF19, SIRPD, SEPSECS, ABCD1, ZNF260, BCL2L10, KCTD5, OR7E91P, SOX14, SHBG, KCNK17, C12orf56, IRF6, OSR2, ARSD, SLED1, GPR148, FCRL6, PDZK1, LOC728819, PSTPIP1, OR2T34,
AXDND1, SERPINE1, ITIH3, RUNX1, IL22RA2, PCDHB1, LOC646670, MAGEA12, PADI6, MS4A4A, PARS2, ZNF295-AS1, TMEM209, GALNT8, PRKAA1, CASS4, VSTM2B, ADPGK, RIPK4, TRIM42, ARIH2OS, H2BC26, KRTAP5-4, XPNPEP2, FMO1,
TNFRSF10C, FAM114A1, CCN4, PODNL1, RPL23AP82, SH3TC1, COX4I2, KLHDC7B, TNFSF14, OR7C2, CCNI2, VANGL2, STK38, PCDHB4, SCN11A, TIMP1, FANCD2, EXOSC1, GBA3, ECHDC3, GPR35, LOC401131, TIGD2, TOR4A, OR1E2,
CRIPTO3, H2BC5, CT55, MANEA, VAMP8, IGFL2, ZNF790, RBPJL, OR5M9, LMO7DN, ATP2A3, GLYATL1P4, CLDN16, FAM3D, STPG2, C1QTNF9B, LCP1, IGSF5, PSMB4, GABRR3, C1QA, BBS9, LOC340085, H2AC7, ZNF735,
OTX2, VTN, TEKT4P2, KCNJ1, RASSF9, ITGB3BP, SLC35A3, CASP5, SPART-AS1, CXCL8, FGFBP1, SWT1, C1QTNF8, DUBR, CASQ2, PARVG, HMCN1, TMBIM4, SGMS2, PIWIL2, LOC646999, TSPAN2, BAGE, FMO2, BST1,
HLA-G, SH2B2, ANGPT1, GHSR, H2AC25, MTREX, DCAF17, GNS, GPR27, MAK16, LOC100132356, LILRB1, BET1, C6orf132, GLB1L2, PEX1, TRIM63, SGK1, B3GNT5, IL18, DEFB121, CCDC142, PTPRC, ORAI3, SNX18,
GIMAP2, MSTN, CNOT1, SGO2, LMX1B, FCGR1BP, CFAP126, KCNJ5-AS1, BANF1, CD163, MISP, UBA7, SHQ1, SNHG5, NAMPT, TRPM5, ALAS2, ZBTB11-AS1, MIPEP, ARHGAP4, PRRG2, ZNF668, PI15, NIBAN1, TULP3,
PROM2, SLC22A13, SENP7, ANG, NTMT2, CATSPER3, LUM, NSL1, LYSET, LOC100131564, F9, HEBP1, ITIH2, FBP1, BTG1, CARD8, SAPCD1, HNRNPKP3, TMEM126B, SMTN, PIAS3, ESRRB, PATL2, AKR1B10P1, TREM2,
GNRHR, PSKH2, CCT5, SUMF1, SHISA3, CD300A, NOP9, CCR5, B4GALNT2, DPF2, ZNF407-AS1, MFAP4, GLB1L, PLA2G12B, CLTCL1, RGPD8, IZUMO2, SCNN1G, ZSCAN30, H2BC9, VRTN, TEKT4, TRIM72, PCDH18, ARMH3,
ATF7, TLR6, HTR6, PYCARD, OR5V1, TMEM18, NPB, COPG2, SLC50A1, DHRS9, PCDHGC4, LOC151174, CLUL1, SUSD2, TSKS, LILRB2, HLA-DMB, RPP38, DDX43, MORC1, FXYD3, QSOX1, GAL3ST2, IGF2BP1, SOAT1,
ZNF613, NUP43, CENPQ, C14orf93, IFT52, FOXB1, PLBD1, CLEC2D, TBC1D10C, PPP1R13L, CCDC157, TLR2, FBXO42, TAL2, SLC43A3, ZNF443, UNG, RIOK2, PGGHG, POLR3G, RB1, HOGA1, SGPP2, RIOK1, NPAP1,
FLVCR1-DT, MND1, ALOX5, ALG8, OR4K1, ZIK1, HLA-DPA1, FANCE, RGS18, ADIPOR1, CFAP61, LRRN4CL, GRN, OR5AP2, RABGAP1L, ACP6, PRPF40A, CRNKL1, NYNRIN, TELO2, STXBP3, NANOGP1, GYG1, LIPG, HSPA6,
ACSM2B, SNTG2, NID1, ERCC8, WFS1, CELA3A, KANSL1L, MKS1, OTULINL, FOXA3, IRF5, DNHD1, IQGAP2, PLEK, TEX46, TBX19, SUFU, ABI3, MTMR7, C2orf76, NUAK2, STT3B, SLC4A1, FKBP7, HRCT1,
C6orf15, CRNN, ZNF174, H2BC14, OR2A9P, TMPRSS3, FBXW8, CIROZ, CLEC9A, C11orf71, STK32A, LINC02870, SMTNL2, RDH16, F11R, CDKN1A, OR4P4, ZNF592, NDUFB7, LILRB3, RPLP2, SLC52A2, ZNF561, MIXL1, SCUBE2,
XPNPEP3, FHDC1, HOXB9, THAP5, GABRQ, IGDCC4, GIPC3, ARHGAP15, CP, IRF1, TPM2, CBFB, HCAR1, ASB10, AQP3, TRDN, PIGV, SNHG17, TMEM231, TESMIN, MMAA, NFKBID, TRAPPC9, TTC4, PLA2G4E,
LILRB4, ZDHHC15, MIR646HG, ZBTB25, C4A, GK5, DIS3, CFLAR, GRXCR2, ORC3, MFSD8, HLA-DRB1, HLA-DPB1, PTGDR2, ZNF556, ECM2, LYVE1, TICAM2, AFG2A, LCN9, LOC100130938, OR5K3, ABRAXAS1, BCDIN3D, CHUK,
ECD, TCEA3, SLC25A28, WEE2-AS1, IL17A, SPMIP4, CD55, TMC5, H2BC17, TMEM150B, H2BC13, PGF, BOK, H2AC15, P4HA1, AFDN, H2BC8, NCAPG, RNF183, C7, UCMA, EHMT1, CDNF, HLA-DRA, ENPP3,
IKZF1, CLEC11A, S100A11, SLC7A3, SFT2D3, NOX5, MRC2, PMCH, CSN1S1, ZNF879, MS4A6A, SYT9, KRT19, SLC22A25, ANKEF1, GMNN, OSTC, CARD16, LINC00472, RASSF3, TTC7A, HRC, LIG3, DNAH10, H2AC19,
PYROXD1, ASIP, TGM7, CST6, CILP, WEE1, C1QTNF3, CHRNA5, NRL, MOB3A, METTL4, CFAP47, ELP2, AK8, GP1BA, LINC00615, GOLT1A, NXF2, LRRC37A17P, ATG9B, SCGB1D1, NFX1, PUS10, TRIM27, ZBTB5,
LOC390705, PCK1, MED7, AZI2, ZAP70, OR4D6, OAS2, CCL5, OSTCP2, PLAUR, DUSP4, OR1L4, LRIT2, MS4A6E, RRAGB, MED14, NME3, LSM7, UBA52, ITGBL1, TRMT1L, DUX4L3, LINC00847, LOC644450, POC5,
CD46, ADAM28, NPM1, GSTA2, HEBP2, PTMS, PAPPA2, PCBD2, KLHL13, NRROS, CREB3L4, HPSE, SSR4, SRC, APLNR, LOC729458, ZNF804A, LPAR4, NFE2, PGM5, LOC100128288, GPR150, TTTY6B, OR6K2, H2BC10,
CTU1, NALCN, MID2, MCCC2, TFG, MGAT2, ELK3, MRPL45P2, POLQ, SLC22A31, MDK, ABCC4, DNAJC12
